Proximal straight tubular cell, Kidney
Mus musculus, CellMarker 2.0

Cell Ontology: CL:1000839
Papers: Single cell regulatory landscape of the mouse kidney highlights cellular differentiation programs and disease targets. Nature communications 2021 (PMID 33859189)
Tissue: Kidney
Condition: normal

Marker genes (1):
- Kap (kidney androgen regulated protein): experiment (PMID 33859189)
